Organism: Mus musculus
Source: TFLink, small- and large-scale evidence

Targets (1651):
2310057M21Rik 4930558K02Rik 6430548M08Rik 6820408C15Rik Aaas Aamdc Abcg2 Abhd18 Abi2 Abi3 Abtb1 Acaa1a Acaa2 Acad9 Acot8 Acox1 Acp2 Acp5 Acss1 Acss2 Actn1 Actr8 Acvr1 Adam10 Adam17
Adcy3 Adcy7 Adgrg1 Adi1 Adipor1 Adnp Adora2b Aff1 Agap1 Agfg1 Agk Agl Ago3 Agpat4 Ahctf1 Ajuba Akirin1 Akna Akr1b1 Akr1e1 Alcam Aldh7a1 Alg1 Alg13 Alkbh3
Alkbh5 Alms1 Ammecr1l Amotl1 Ampd2 Anapc1 Anapc16 Anapc7 Ankhd1 Ankib1 Ankrd12 Ankrd16 Ankrd17 Ankrd24 Ankrd42 Ankrd6 Antxr2 Anxa11 Ap1s1 Ap2a1 Ap5b1 Ap5m1 Apba1 Apbb2 Apc
Aplf Appbp2 Arap1 Arc Arf1 Arf2 Arfip1 Arhgap1 Arhgap10 Arhgap11a Arhgap21 Arhgap31 Arhgap35 Arhgap45 Arhgef1 Arhgef10 Arhgef12 Arhgef39 Arhgef4 Arid1a Arid3a Arid3b Arid4a Arih1 Arih2
Arl16 Arl6ip1 Arl6ip5 Armc7 Arpc3 Arpin Arpp21 Asb6 Ascc1 Asf1b Asph Asxl2 Atad2 Ate1 Atg14 Atg16l1 Atg3 Atn1 Atosa Atp10d Atp2c1 Atp5mc3 Atp5mk Atp5pb Atp5pf
Atp6v1d Atxn2l Atxn7l1 AU040320 Aunip Aup1 Avpi1 Axin2 B230217C12Rik B3galnt2 B3galt5 B4galt5 Bace1 Bad Bag1 Baz1a Bbs4 Bbs7 BC034090 Bcl11a Bcl2l1 Bcl3 Bcor Bdh1 Becn1
Bhlhe40 Birc6 Bivm Blmh Bloc1s1 Bmf Bmp2k Bmyc Bnip3l Bod1l Bola2 Brca2 Brd3 Brpf1 Bsn Btaf1 Btbd2 Btf3l4 Btg1 Bzw1 C1qtnf12 C1ra C2cd2 C2cd3 Ca2
Caap1 Cabp1 Cacna2d2 Cacnb2 Cacnb3 Calhm2 Calm1 Calm2 Calm3 Calu Camk1d Camsap2 Camta1 Cand1 Cap1 Cap2 Capn3 Capza1 Carf Casp2 Casp7 Casp8 Catspere2 Cbfa2t3 Cblc
Ccar2 Ccdc107 Ccdc120 Ccdc163 Ccdc88a Ccdc88c Cchcr1 Ccm2 Ccnd3 Cd160 Cd3e Cd47 Cd81 Cd93 Cdan1 Cdc42se2 Cdc7 Cdh24 Cdipt Cdiptos Cdk13 Cdk19 Cdk20 Cdk5 Cdk5rap2
Cdk9 Cdr1 Cds2 Cdt1 Cecr2 Cenpl Cenpu Cep162 Cep170 Cep19 Cep250 Cep290 Cep350 Cep41 Cep57 Cep70 Cep72 Cers5 Cers6 Cert1 Cfap45 Chaf1a Chaf1b Champ1 Chd2
Chd8 Chd9 Chid1 Chmp5 Chrac1 Chst10 Chst3 Ciao2b Cilk1 Cimap1b Cimip2b Cip2a Cipc Cish Ciz1 Clcn2 Cldn12 Clip1 Cln6 Cln8 Clock Clpx Clta Cltc Cmc1
Cmtm7 Cnih4 Cnksr3 Cnn3 Cnnm4 Cnot12 Cnot3 Cnot6 Cntn2 Cntrl Col25a1 Commd3 Commd4 Commd8 Copa Cops7b Coro1b Cotl1 Cox14 Cpd Cplx2 Cpsf4 Cpsf4l Cr1l Creb1
Creb3l2 Crkl Cryzl1 Csgalnact1 Csnk1g1 Csrp1 Csrp2 Cst3 Cstf3 Ctc1 Ctcf Ctdnep1 Ctdsp2 Ctif Ctnna1 Ctnnb1 Ctnnd1 Ctsd Cttnbp2nl Cuedc1 Cul7 Cux1 Cyb5a Cyfip1 Cyp2j6
Cyp4f16 Cyren Cyria D930048N14Rik Dap3 Dapp1 Dars2 Dbi Dbndd2 Dcaf12 Dclre1a Dclre1c Dctn1 Dctn5 Dcun1d3 Dcun1d5 Ddhd2 Ddx20 Ddx50 Ddx55 Ddx59 Degs1 Dek Dennd2c Dennd4c
Dennd6b Deptor Derl2 Desi1 Dgka Dgkg Dhrs13 Dhrs7 Dicer1 Dis3l Dmap1 Dmtf1 Dna2 Dnaaf11 Dnai3 Dnajb12 Dnajb14 Dnajc1 Dnajc13 Dnhd1 Dnlz Dnph1 Dock1 Dpagt1 Dpy19l4
Dpysl2 Drc8 Drg2 Drosha Dtwd1 Duox2 Duoxa2 Dus4l Dusp11 Dusp2 Dusp5 Dusp6 Dusp9 Dvl3 Dync2h1 Dynlrb1 Dynlt5 Dzip3 E2f3 Ebf3 Echdc1 Echdc2 Echdc3 Ecsit Edaradd
Eef1a1 Eeig2 Efcab14 Efemp2 Efhc1 Efl1 Ehhadh Eif1ax Eif2d Eif2s1 Eif3k Eif4a2 Eif4a3 Eif5 Eif6 Elapor1 Elk3 Elk4 Eloc Elp3 Elp5 Elp6 Eme2 Emilin1 Eml6
Emsy Endou Endov Eng Entpd7 Eny2 Eogt Epb41l4b Epo Eprs1 Eps15 Erbb2 Erbb3 Erbin Erc1 Erc2 Erich1 Esyt1 Esyt2 Etfb Etv6 Eva1b Exoc2 Exoc3l Exoc5
Ext2 Extl2 Eya2 F13a1 F2r Faap20 Fads2 Fam110a Fam133b Fam13a Fam13b Fam221a Fam227b Fam3a Fam3c Fam72a Fam76a Fam76b Fam78a Fam98a Far1 Farsb Fas Fastkd3 Fbh1
Fbxl12 Fbxl19 Fbxl4 Fbxo10 Fbxo11 Fbxo21 Fbxo28 Fbxo36 Fbxo42 Fbxw4 Fcgr1 Fchsd2 Fem1c Fgd2 Fh1 Fhip1b Fhit Fhl4 Fhod1 Filip1 Fis1 Fkbp1a Flot2 Flrt1 Flt3l
Fn3k Fndc3a Fnip2 Foxc1 Foxj3 Foxo4 Foxp1 Foxp4 Frg2f1 Frmd4a Frmd6 Fry Fstl4 Fubp3 Fus Fut8 Fxr2 G3bp1 Gabarapl2 Gabpb1 Galk2 Galnt10 Galnt2 Galr3 Galt
Ganc Gas2l3 Gas7 Gbp4 Gbp7 Gcat Gdap2 Gdi1 Gfra2 Ggnbp2 Ghr Gigyf2 Gin1 Gins2 Glipr2 Glrx2 Gls2 Gm10644 Gm10699 Gm11042 Gm20661 Gm266 Gm28051 Gm28557 Gm42791
Gm42878 Gm5447 Gm5464 Gm7008 Gm9958 Gmds Gnai2 Gnb2 Gne Gng2 Gngt2 Golph3l Gon7 Gosr1 Gosr2 Gpaa1 Gpatch11 Gpatch8 Gpbp1 Gphn Gpr108 Gpr137 Gpr180 Gpr19 Gprc5c
Gpt2 Gpx1 Gramd1a Gramd2b Grcc10 Grn Gsdmd Gsk3b Gstm1 Gsto1 Gtf2f1 Gtf2f2 Gtf2i Gtf3c3 Gtpbp2 Gtpbp6 Gusb H1f2 H2-DMb2 Hat1 Haus2 Haus8 Hbegf Hdac5 Hdac7
Heatr3 Heatr5b Helz Hemk1 Hexim1 Hfe Hgs Hibadh Hinfp Hipk2 Hivep2 Hjurp Hmbox1 Hmg20b Hmgb2 Hnrnpk Hnrnpl Hnrnpll Hnrnpul2 Homer1 Homer3 Hook2 Hpcal1 Hs2st1 Hsd17b10
Hsd17b11 Hsd17b12 Hsd17b4 Hsp90aa1 Hspbap1 Htra2 Huwe1 Hvcn1 Ibtk Id3 Idh1 Ifit2 Ifrd1 Ift122 Ift27 Iftap Ighmbp2 Igll1 Igsf10 Igsf8 Igsf9 Ikbkg Ikzf4 Il12a Il16
Il17re Il1r2 Il7r Inpp1 Inpp5d Inppl1 Insl6 Ints3 Ints5 Ints9 Ippk Iqgap2 Ireb2 Irf2bp2 Ist1 Itgav Itgb1 Itgb2 Itm2c Itpk1 Itpr1 Itpripl2 Itsn1 Jade2 Jakmip1
Jarid2 Jcad Jkamp Jmy Jun Junb Kansl1 Kansl3 Kat2b Kat6a Kat6b Kazald1 Kazn Kcnb1 Kcne3 Kctd11 Kctd14 Kctd18 Kdm4c Khdrbs1 Khsrp Kiaa0895 Kifap3 Kifc5b Kirrel1
Klc3 Klf11 Klf13 Klf9 Klhl17 Klhl20 Klhl9 Kmt2a Kmt2b Kmt2d Kmt5c Kntc1 Kpna4 Kpnb1 Kri1 Krit1 Kyat3 L3hypdh Lamb2 Lancl2 Laptm4b Lasp1 Lat Lbh Lbhd1
Lcorl Ldb1 Ldlr Lef1 Leng9 Leprot Lgals7 Lhfpl6 Lig1 Litaf Llgl2 Lmbrd2 Lmna Lnpep Lnx2 Lonp2 Lpin2 Lpp Lrba Lrig2 Lrp6 Lrrc1 Lrrc49 Lrrc57 Lrrc75a
Lrrn3 Lsp1 Luzp1 Lxn Ly6m Lyl1 Lypla2 Lyrm1 Lyrm2 Lzic Mad2l1 Magohb Malt1 Maml3 Mamstr Man1a Manba Map3k1 Map3k12 Map3k5 Map3k7 Map4 Map4k1 Map4k2 Mapk14
Mapk1ip1l Mapkapk5 Mars2 Marveld1 Maskbp3 Matn2 Matr3 Mbd4 Mbd5 Mbd6 Mboat1 Mbtps1 Mcf2l Mcl1 Mcm3 Mcoln1 Mcoln3 Mcrs1 Mcu Mcur1 Med1 Med13 Med14 Mef2c Mef2d
Megf8 Mei4 Melk Mepce Mesd Mettl21a Mettl28 Mettl9 Mex3c Mfap1a Mfap1b Mfng Mgarp Mgat1 Mgat4b Mgat5 Mib1 Mical1 Micall2 Midn Mims1 Mindy4 Mis12 Mis18bp1 Mitd1
Mknk2 Mlec Mlf2 Mllt3 Mllt6 Mmachc Mmgt1 Mmgt2 Mmp14 Mmut Mospd1 Mospd3 Mphosph8 Mphosph9 Mprip Mpst Mrpl21 Mrpl24 Mrpl30 Mrpl32 Mrpl48 Mrpl52 Mrps25 Mrps33 Mrps34
Mrtfb Msh6 Msrb2 Msto1 Mtch1 Mtfr1l Mtg2 Mthfd1l Mtif2 Mtmr6 Mtnap1 Mtrr Mttp Mvb12a Myb Myc Myo18a Myo19 Myo6 Myo9b Mzf1 Mzt2 N4bp2 Naa16 Naa30
Naa60 Nab2 Nabp1 Nabp2 Nadk Naf1 Napepld Napg Nav2 Nbdy Nbn Ncald Ncapg Ncdn Ncoa2 Ncstn Ndfip2 Ndufaf3 Ndufb5 Ndufs2 Neil1 Neu3 Nf1 Nf2 Nfam1
Nfat5 Nfia Nfkb1 Nfkb2 Nfkbia Nfkbid Nfkbil1 Nfxl1 Nfya Nfyb Ngdn Nhlrc2 Nhp2 Nhsl1 Nipbl Nkapd1 Nmi Nmnat1 Noct Nop16 Notch1 Npdc1 Nr1d1 Nr1h3 Nr2c2
Nr6a1 Nrdc Nrm Nrn1 Nrp1 Nsd3 Nsfl1c Ntaq1 Ntpcr Nubp1 Nudt13 Nudt16 Nup155 Nup54 Nup93 Nus1 Nutf2 Nvl Nwd1 Nynrin Oard1 Oas1b Oas1c Obsl1 Odad1
Odr4 Ogfr Ogg1 Ophn1 Optc Orc1 Orc4 Orc5 Osbpl1a Osgepl1 Ost4 Otud1 P4hb Pa2g4 Pafah1b3 Pagr1b Pak1ip1 Pakap Palb2 Pals1 Pan3 Pank2 Papss1 Pard3 Parvg
Pcbp2 Pcna Pcyt1a Pdcd10 Pdcd11 Pdcd6 Pdcl3 Pde10a Pde4a Pde4c Pde6d Pdf Pdk2 Pdp2 Pdzd2 Pes1 Pex13 Pex19 Pfkfb3 Pgghg Pgls Pgpep1l Phactr4 Phf21a Phf23
Phip Phlda1 Phospho1 Phykpl Pi4k2b Pianp Picalm Pidd1 Pigc Pigw Pigx Pih1d2 Pik3ap1 Pik3ca Pik3cd Pik3r1 Pik3r4 Pip4k2a Pip4p2 Pisd Pitpnm2 Pja2 Pjvk Pkn1 Pkn3
Pkp4 Pla2g6 Plekha4 Plekha6 Plekha7 Plekhf1 Plekhf2 Plekhg1 Plekhg2 Plekhg3 Plekho2 Plin3 Plod3 Plpp3 Plpp5 Plpp6 Plscr1 Plxdc2 Plxnd1 Pnn Podnl1 Pold4 Polg Polg2 Polh
Polk Polm Polr1d Polr2a Polr2i Polr3b Polr3d Polr3gl Pomgnt1 Pomk Pon3 Pou2f1 Ppcs Ppm1a Ppme1 Ppp1ca Ppp1cb Ppp1cc Ppp1r12b Ppp1r15a Ppp1r18 Ppp1r8 Ppp2ca Ppp2cb Ppp2r1a
Ppp3r1 Pradc1 Pramel12 Prc1 Prdx1 Prkag1 Prkar1a Prkca Prkci Prkra Prmt5 Pros1 Prpf31 Prpf38a Prps2 Prr29 Prrg1 Psma1 Psma2 Psmb3 Psmd2 Psmd5 Psme2 Psrc1 Pstpip1
Ptbp3 Ptcd1 Pten Pter Ptges2 Ptges3 Ptms Ptp4a3 Ptpn3 Ptpn6 Pum3 Pura Pus10 Pwwp3a Pxn Pxylp1 Pygo2 Qtman Rab10 Rab12 Rab13 Rab14 Rab18 Rab1a Rab21
Rab33b Rab34 Rab35 Rab4a Rab4b Rab5a Rab6a Rab9 Rac1 Rac2 Rad54l Rag1 Rai1 Ralgds Raly Ramacl Ramp1 Ranbp9 Rapgef3 Rasa1 Rasgrp2 Rasgrp3 Rasgrp4 Rassf1 Rassf5
Rb1 Rbbp8 Rbfox2 Rbm25 Rbm34 Rbm43 Rbm45 Rbm4b Rbpj Rcbtb2 Rcor3 Rcsd1 Rdh5 Rdm1 Rdx Reps1 Rexo4 Rfc1 Rgl1 Rgs3 Rhebl1 Rhobtb2 Rhog Rhoh Rhot1
Ric8a Ric8b Rictor Rinl Ripk2 Ripor1 Rmdn1 Rmi1 Rnf167 Rnf185 Rnf20 Rnf216 Rnf31 Rnf44 Rnmt Rnpep Rnps1 Rpl13a Rpl29 Rpl31 Rpl36 Rpl37 Rprd1a Rprd1b Rps19
Rps21 Rps26 Rps6ka1 Rps6ka2 Rps6ka3 Rptor Rrad Rreb1 Rrp1 Rsf1 Rsrc2 Rsu1 Rtf2 Rtn4 Rusc1 Rwdd1 Safb Safb2 Samd4 Sap30l Sardh Saxo2 Sbf2 Scaf4 Scd1
Scd2 Sde2 Sdf2l1 Sec11c Sec22a Sec24d Sec63 Selenof Selplg Sema3f Senp1 Senp2 Septin9 Serhl Serinc5 Serpinb9 Serpinf1 Serpini1 Sestd1 Setd1a Setd1b Setd7 Sfr1 Sgk1 Sh2b3
Sh2d3c Sh3bgrl3 Sh3kbp1 Sh3rf1 Shb Shld1 Shprh Sigmar1 Sirt4 Sirt6 Sirt7 Sit1 Ska3 Skp2 Sla Sla2 Slc15a3 Slc16a1 Slc16a6 Slc1a5 Slc25a1 Slc25a11 Slc25a14 Slc25a30 Slc25a38
Slc2a9 Slc30a7 Slc35a1 Slc35a5 Slc35b2 Slc37a3 Slc39a1 Slc39a11 Slc39a13 Slc39a8 Slc43a1 Slc43a2 Slc44a1 Slc45a4 Slc49a4 Slc4a2 Slc66a3 Slc75a1 Slc9a5 Slc9a8 Slco3a1 Slx1b Smad3 Smap1 Smarcal1
Smarcd2 Smarce1 Smc5 Smg7 Smg9 Smim13 Smim30 Snap23 Snapc3 Snw1 Snx21 Snx27 Snx33 Socs1 Socs2 Sp1 Spata6 Spata6l Spats1 Spcs2 Spef2 Sphk1 Spin4 Spmap2l Spn
Spo11 Spr Spred1 Spred2 Spryd7 Spsb4 Spty2d1 Srebf2 Srf Srfbp1 Srgap2 Srgn Srl Srrm1 Srsf7 Ssc4d Ssr3 St13 St3gal3 St6gal1 St7l Stag1 Stam Stam2 Stambp
Stap2 Stard3 Stat6 Stil Stk26 Stk3 Stmn1 Stn1 Stoml1 Ston2 Stradb Strip2 Strn3 Stx12 Stx16 Styk1 Sucla2 Sumo1 Suz12 Syde1 Syk Syne3 Syngr1 Synpo Sypl1
Sys1 Tac4 Taf5l Taf6l Tanc1 Taok2 Tars2 Tasor2 Tbc1d10c Tbc1d23 Tbc1d32 Tbc1d4 Tbc1d8 Tbc1d8b Tbkbp1 Tbl3 Tbpl1 Tbrg1 Tbrg4 Tcf12 Tcf19 Tcf25 Tcf4 Tcf7 Tecpr1
Ten1 Tet3 Tfb1m Tfcp2 Tfg Tfpt Tgif1 Tgif2 Tha1 Thap12 Thap7 Thtpa Tial1 Tifa Timeless Tinf2 Tlcd1 Tlnrd1 Tlr4 Tlr5 Tmbim4 Tmbim6 Tmc6 Tmc8 Tmcc1
Tmco4 Tmem106c Tmem109 Tmem132a Tmem170b Tmem176a Tmem176b Tmem179b Tmem18 Tmem198b Tmem204 Tmem222 Tmem229b Tmem63a Tmem65 Tmem87a Tmem87b Tmtc3 Tmtc4 Tmx1 Tmx3 Tnfaip3 Tnfaip8l1 Tnfrsf1a Tnk2
Tnks Tns2 Tob2 Top3b Tor1aip2 Tpr Trabd Trabd2b Tradd Traf1 Traf7 Traip Tram1 Trappc9 Trbv31 Trem1 Trgv2 Trib1 Trim25 Trim3 Trim35 Trim41 Trio Trip12 Trip4
Trmt10a Trmt11 Trp53i11 Trpm1 Trpm8 Tsc22d1 Tsc22d4 Tsku Tsn Tspan5 Tst Ttbk2 Ttc17 Ttc28 Ttc39b Ttc39d Ttc4 Ttc9c Tti1 Ttll11 Tubgcp5 Tusc3 Tvp23a Txn2 Txndc12
Tyms Uaca Uba2 Uba7 Ubald1 Ubap1 Ubash3a Ube2e1 Ube2e2 Ube3a Ubl3 Ubl5 Ubr1 Ubr5 Ubr7 Ubxn11 Ubxn2b Ucp2 Ufsp2 Ulbp1 Ulk2 Upf1 Upf2 Upp2 Uqcc3
Uqcrb Urb2 Usp18 Usp28 Usp3 Usp32 Usp40 Usp46 Usp6nl Usp9x Uspl1 Utp25 Utp3 Vamp4 Vangl2 Vapa Vcf1 Vcl Vdac1 Vgll4 Virma Vpreb1a Vps26a Vps26c Vps35l
Vrk1 Vrk3 Vsir Vti1a Vwf Washc3 Wbp1l Wbp4 Wdcp Wdfy3 Wdfy4 Wdr11 Wdr12 Wdr3 Wdr36 Wdr37 Wdr77 Wdr81 Wiz Wrap53 Wrnip1 Wscd1 Wwc2 Xiap Xpnpep3
Xpo5 Xrcc6 Xrra1 Xtbd1 Yap1 Ywhab Zap70 Zbed6 Zbtb14 Zbtb3 Zbtb38 Zbtb44 Zbtb5 Zbtb7b Zc3h12c Zc3h15 Zcchc7 Zcwpw1 Zdhhc17 Zdhhc20 Zdhhc6 Zer1 Zfand2a Zfat Zfp111
Zfp112 Zfp13 Zfp185 Zfp213 Zfp236 Zfp260 Zfp267 Zfp281 Zfp282 Zfp286 Zfp318 Zfp326 Zfp36l1 Zfp384 Zfp395 Zfp408 Zfp420 Zfp467 Zfp473 Zfp523 Zfp574 Zfp597 Zfp605 Zfp608 Zfp609
Zfp622 Zfp637 Zfp64 Zfp646 Zfp668 Zfp687 Zfp7 Zfp704 Zfp708 Zfp788 Zfp882 Zfp91 Zfp944 Zfp945 Zfp948 Zfp960 Zfyve1 Zfyve26 Zmiz1 Zmynd12 Zmynd8 Znhit1 Zscan12 Zscan22 Zswim3
Zzz3

Transcription factor: Ikzf3 (IKAROS family zinc finger 3)
